GO term: RNA ligase (ATP) activity
Species: Candida tropicalis MYA-3404
Database: Gene Ontology annotations
Description: Catalysis of the reaction: ATP + (ribonucleotide)n-3'-hydroxyl + 5'-phospho-(ribonucleotide)m = (ribonucleotide)n+m + AMP + diphosphate.
Identifier: GO:0003972
Parent terms: is a RNA ligase activity
Aspect: molecular function
Evidence codes: IEA electronic annotation

Genes annotated directly (1):
- LIG1 (tRNA ligase): enables, IEA
